Therapeutic Target Database, patented-recorded target

Drugs by highest clinical status
Patented: US8703720, 15 (inhibitor); US8703720, Reference Compound 1 (inhibitor); US8703720, Reference Compound 2 (inhibitor)

Function: Plays a role in regulating apoptosis, cell proliferation and cell differentiation. Inhibits CD45 protein phosphatase activity and therefore the dephosphorylation of Lyn kinase. Strong inducer of T-cell apoptosis. Lectin that binds beta-galactoside and a wide array of complex carbohydrates.
Synonyms: SLac lectin 1; S-Lac lectin 1; Putative MAPKactivating protein PM12; Putative MAPK-activating protein PM12; Lectin galactosidebinding soluble 1; Lectin galactoside-binding soluble 1; Lactosebinding lectin 1; Lactose-binding lectin 1; HPL; HLBP14; HBL; Galaptin; Gal1; Gal-1; Betagalactosidebinding lectin L14I; Beta-galactoside-binding lectin L-14-I; 14 kDa lectin; 14 kDa lamininbinding protein; 14 kDa laminin-binding protein
Gene: LGALS1
Target: Galectin-1 (LGALS1)
